Gene list: clathrin vesicle coat
Species: Homo sapiens
Database: Harmonizome dataset GO Cellular Component Annotations 2023
Description: A clathrin coat found on a vesicle. (Gene Ontology, GO_0030125)
Link: http://amigo.geneontology.org/amigo/term/GO:0030125
Set type: cellular component
Association: gene-cellular component associations from curated gene annotations
Measurement: association by literature curation

Genes (13):
- AP2A1 (adaptor related protein complex 2 subunit alpha 1)
- ENTHD1 (ENTH domain containing 1)
- NECAP2 (NECAP endocytosis associated 2)
- MYCBPAP (MYCBP associated protein)
- EPN1 (epsin 1)
- EPN2 (epsin 2)
- NCALD (neurocalcin delta)
- CLTB (clathrin light chain B)
- SYNRG (synergin gamma)
- CLTA (clathrin light chain A)
- NECAP1 (NECAP endocytosis associated 1)
- CLINT1 (clathrin interactor 1)
- EPN3 (epsin 3)
